SOX13 (SRY-box transcription factor 13)
Homo sapiens, ChEA3 tissue library, cervix

Content: genes co-expressed with the factor in samples of this tissue

Co-expressed genes (300):
GMIP ARRDC2 GRB7 UNC93B1 FOXF2 MSLN RIN1 MATK SEZ6L2 ACD FOLR1 RAB40C SIN3B PRR14 GNMT SETD1A TSC22D4 RARA WIZ CAMSAP3 RP11-565P22.6 GAA SYVN1 ZNF395 SEMA3B
ARID3C CCDC120 C1orf226 FOXC1 TNFRSF1A BCL9L PTPN23 SLC16A8 RNF44 LTBP4 RNPEPL1 CLDN9 GATA2 MCRIP2P1 WFIKKN1 SERPINF2 CCN5 BTBD2 IZUMO4 MKNK2 LFNG FCHO1 MST1R WASH7P CREB3L3
TFR2 TNK1 PTPRR NTS PLIN3 CACNG6 NXPE2 GIT1 SYDE1 TRIM29 BANF1P2 MAP3K10 NLRX1 SACK1G CYP2W1 AXIN1 SSTR5 PPP1R13L RHOT1P1 PSCA NOL3 SF3A2 FXYD4 SETD1B UROC1
HGS SLC19A1 MED25 GPRC5A ANGPTL4 ULK1 SNX33 C3 SAMD1 MT4 MAP1S ABTB1 TMEM164 GRIN2D RNF208 ASPDH RP11-5A19.5 CC2D1A RAVER1 SRCAP MACROD1 ZG16B ARAF PRSS41 LOXL2
ZYX CCDC154 TMEM221 BORCS8-MEF2B APOC3 CNNM4 DHX37 BMP6 GUSB BAIAP3 OSBP2 NOXA1 C8orf58 IRGC CFB RASSF7 TPSP2 KRTAP5-1 C13orf42 SEMA4B MISP SLC5A10 DMTN AC005943.2 CA9
STX1A DOT1L RUSF1 PTPRH SCAMP2 HLA-U RPAP1 TMPRSS3 AGPAT2 RPL13P12 SAMD10 SPSB3 PRSS21 ZBTB42 PRMT2IP CPNE9 NAA80 LRRC3 ZNF672 MMP23B AC004057.1 KLK1 HCG4B FRS3 ZNF653
COL4A6 PRKAR1B RPS28P7 KDM3A GYS1 TJAP1 GMEB2 STXBP2 CYBA KIF21B MSLNL RELA IL33R RP13-128O4.3 IRF3 SRMS SCNN1D SLC44A3-AS1 MNT SHFL GTPBP3 FBRSL1 RHPN2 FLYWCH1 SLC8B1
ZMIZ2 HOXC11 ZNF385A EVPLL CRTC2 POLD1 PPP6R1 RP5-1087E8.2 ITGA5 PITPNM1 PERM1 ZNF768 GAGE2E UBQLN4 NCLN UBASH3A PDGFB AL109927.1 FBXL16 APEX2 PAQR4 MAP2K7 PRICKLE3 HHLA1 SLC34A3
SPINDOC SLC45A3 KMT5C GARIN5A LRP5 HSD17B1P1 SPACDR TAF4 RGL3 CLIC5 LLNLR-304A6.2 EPS8L2 ITPR3 RHOF ELF3 TNK2 NUS1P1 DNASE1L1 CYP2S1 LPAR2 DNAAF3 AMBRA1 FA2H ABHD17C RPS2
MIER2 BAG6 ALDOA DNM2 TRPM2 NSMF ELK1 KIAA0319 ATXN2L SBK3 LINC01556 HACL2 AC018641.7 HMG20B RNF31 ESRP2 EEFSEC CCDC187 WWP2 LY6K ADM THOP1 CTD-2545M3.6 SIM2 KRT16P1
AGAP3 RP11-242D8.3 NPEPL1 PLEKHA6 RPS4XP3 SLC27A3 IER3 RNF224 DGKZ JUP GRIN1 S1PR4 ANKRD52 AC073150.6 GET4 MEGF6 B4GALT3 GPRC5C KCND1 EGLN3 EXD3 DEPDC7 UBE2O IFITM10 HYAL3
FGF17 NFKBIL1 ZBTB12 DPP7 CDC37 UPF1 AC005077.14 PAQR5 WFDC10B PLP2 UBQLN4P1 RP13-254B10.1 OTUD5 EGFL7 ECE2 USP21 ATG2A BNIP5 MRM1 RFX1 TMEM259 GALNS MAFK PCSK4 REPIN1
